# animal

Organism: Homo sapiens
Source: Harmonizome dataset GeneRIF Biological Term Annotations
Set type: biological term
Association: gene-biological term associations from literature-supported statements describing functions of genes
Measurement: association by literature curation

Any of a kingdom (Animalia) of living things including many-celled organisms and often many of the single-celled ones (as protozoans) that typically differ from plants in having cells without cellulose walls, in lacking chlorophyll and the capacity for photosynthesis, in requiring more complex food materials (as proteins), in being organized to a greater degree of complexity, and in having the capacity for spontaneous movement and rapid motor responses to stimulation. (BRENDA Tissue and Enzyme Source Ontology, BTO_0000042)

Genes (178):
ACTA1 ACTN1 ADCY6 ADIPOQ ADORA2A AGER AGT AGTR2 AIPL1 ALDH1A3 AMELX ANGPTL6 APP AR ATP7A ATP7B BDNF BEST1 BEST2 BMI1 BMP2 BRI3BP BSG CAMK2A CAV3
CBFB CBL CBS CCL2 CCL3 CD47 CEACAM5 CFH CFTR CLDN10 CNR1 CNR2 COLGALT1 CRH CRMP1 CST6 CTNNB1 CX3CR1 DCD DKK1 DTNA DYRK1A EDEM1 EDN1 EEF1A1
EGFR ENPP1 ERBB2 EZH2 FMO3 FOSL2 FUS FXN GALNS GHRL GLB1 GLI2 GNAQ GNPAT GRHL3 GRINA GRK2 HLA-A HLA-B HLA-G HRH3 HSD11B1 HSPA1A IFRD1 IGF1
IGF1R IGFBP1 IGFBP2 IL10 IL17A IL22RA2 ING2 ITGA5 ITGB1 KCNK2 KDM6A KDR KIR2DS2 KLF1 KRAS LCAT LGR4 LIMS1 LRRK2 MAP1B MAP2K1 MAPK14 MAPT MEN1 MFSD8
MGAT5 MIF MIR1279 MIR548M MMP2 MMP9 MRC1 MSH6 MTOR NFKB1 NOS2 NOS3 NPSR1 NPTN NQO1 NTRK1 PABPC1 PCSK9 PDE4B PDGFRA PFN1 PIN1 POLG PON1 POSTN
PPHLN1 PPP2R2A PRKAR1A PRNP PROM1 PTEN PTPN12 RAB7A RASA1 RETNLB RIT1 RNLS RPGR RPL13A RRM1 S100B SCARB2 SCN8A SDC1 SELP SFTPA1 SFTPA2 SLC22A4 SLC27A4 SLC2A12
SLC6A15 SMC3 SNCA SNCAIP SOD1 SPECC1L SPTAN1 SSBP1 SST TARDBP TCF4 TCF7L2 TGFB2 TH TLR4 TLR9 TMIE TMPRSS15 TNF TNRC6C TPD52 TREM1 TREM2 TRPA1 TXN
VEGFA WNT4 ZEB1
